int8L embryonic
Caenorhabditis elegans, Alliance of Genome Resources curated wild-type expression

Intestinal cell of the eighth intestinal ring, left side.

Identifier: WBbt:0004348
Parent terms: is a intestinal cell

Genes expressed here (8):
- srh-2 (G protein-coupled receptor;Serpentine Receptor, class H): (Nematoda Life Stage, immunohistochemistry) PMID:7781887
- K04F10.2 (Protein KATNIP homolog): (Nematoda Life Stage, in situ reporter) PMID:26714646
- cln-3.1 (Battenin): (Nematoda Life Stage, in situ reporter) PMID:16435200
- rpl-5 (Large ribosomal subunit protein uL18): (Nematoda Life Stage, in situ reporter) PMID:11997343
- F53H8.3 (Major facilitator superfamily (MFS) profile domain-containing protein): (Nematoda Life Stage, in situ reporter) PMID:11997343
- elt-2 (Transcription factor elt-2): (Nematoda Life Stage, in situ reporter) PMID:9659934; (Nematoda Life Stage, immunohistochemistry) PMID:9659934
- nhr-79 (Nuclear hormone receptor family member nhr-79;Nuclear receptor domain-containing protein): (Nematoda Life Stage, in situ reporter) PMID:11997343
- vav-1 (Protein vav;Protein vav-1): (Nematoda Life Stage, in situ reporter) PMID:16213217
